Organism: Homo sapiens
Source: Enrichr library Virus-Host PPI P-HIPSTer 2020
Set type: human proteins that interact, or are predicted to interact, with a virus or viral protein
Resource: http://phipster.org/

Genes (14):
BRCA1, GRB2, RB1, RBL1, RBL2, SFN, SRC, STAT3, YWHAB, YWHAE, YWHAG, YWHAH, YWHAQ, YWHAZ

Gene list: Molluscum contagiosum virus subtype 1 MC029L (gene: MC029L)
